epithelioid sarcoma
Homo sapiens, Harmonizome dataset DISEASES Text-mining Gene-Disease Association Evidence Scores

Set type: disease
Association: gene-disease associations from automated text-mining of biomedical literature
Measurement: association by text-mining

Genes (64):
SMARCB1, CD34, HBA1, HBA2, ANKRD2, SS18, TLE1, F8, ANO1, MYOG, PANX2, CAMTA1, MYOD1, KRT8, PTPRC, FXYD5, CD109, MLANA, KRT5, KRT20, ANKRD1, SLC2A1, KRT7, MB, MFGE8,
WWTR1, CD68, CLDN5, CALB2, EWSR1, ELF3, CDH5, PDPN, ENO2, OSCAR, KRT4, CDH1, MUC16, KITLG, SYP, MET, S100A10, KIT, ARPP21, CTNS, KRT15, GNB1, CFI, NRAS, HRAS,
CD48, SSX1, SALL4, KRAS, EGFR, PROX1, KRT1, WEE1, CCND1, S1PR1, LYVE1, NCAM1, SMARCC1, DES
